# H3K36me3 G1E mm9 (part 1 of 2)

Organism: Mus musculus
Source: Enrichr library ENCODE Histone Modifications 2015
Set type: genes marked by a histone modification in a cell type, from ChIP-seq
Resource: http://genome.ucsc.edu/ENCODE/downloads.html

Genes (3012):
Ca5a, Gm15708, Csgalnact2, Cul4a, Slc25a38, Acp1, Parp6, Ndufaf2, Psmb6, Ttyh3, Ccnb1ip1, Vamp5, Flot2, Cpsf1, Rbm15b, Ndufaf3, Ube2s, Tubgcp3, Snora21, Peg3os, Mfap2, Gcnt7, Zxda, Trnt1, Psmg2,
Psmd14, Mir497, Bola1, Snord53, Mir684-1, Elac2, Shld2, Zmpste24, Smim20, Trem3, Kcnn4, Atad3a, Gtpbp2, Vamp1, Gan, Depdc1b, Cebpzos, 1700067K01Rik, H60b, Ccdc18, Zfp942, Unc5cl, Higd2a, Stx18, 4930503B20Rik,
Trip6, Cnot7, Nek2, Mir195a, Ube2a, Phrf1, A930041C12Rik, Acsl5, Mir103-2, BC033916, Zbtb34, Pwwp3a, Zdhhc9, Zfp709, Mir3077, Snx5, Ppa2, Tchp, Hpf1, Mecr, Pgam1, Abhd17a, Fkbp11, Zfp958, Zc2hc1c,
Zfp748, Ccrl2, Cstf2t, Zfp706, Mdh2, Thoc6, Vasn, Tdg-ps2, Exoc8, Tmem161a, Glra4, Nr2f6, Gtf2ird2, Scyl2, 4930577N17Rik, Slc25a45, Hmox1, Slc39a3, Snora81, C330018D20Rik, Gak, Acox1, Sh3glb1, Zfp617, Nfkbib,
Tmem184c, Rdh5, Vps51, Ccar1, Commd1, Haus6, Arhgdia, Rnf151, Golph3l, Arhgef18, Zfp654, Atp5f1a, Ghdc, Abcf2, Agfg2, Irf7, Pcnx3, Birc3, Tmem80, Mir150, Lrrd1, Zbtb3, Slc35d1, Zfp715, C330013E15Rik,
Zfp758, Kcnj14, Kdelr2, Lrrc24, B9d1, Smg9, Pip5kl1, Wdr11, Dhcr7, Mcee, Zfp599, Plekha7, Elp2, Scarb2, Get4, Slc43a3, Gata3os, Slc66a1, Mms22l, Scn1b, Ttc13, Gtse1, Nsun4, Zfp784, Junb,
Mir3100, Acbd3, Armcx1, Mir1933, Wdr7, Haus8, Sfxn3, Tcta, Qprt, Slc9d1, Ppif, B130006D01Rik, Snora69, Zfp593os, Isg20l2, ADSS, Ppp1r8, Psmc2, Syngr2, Psme3, Nubpl, Amh, Pdrg1, Chd8, Hhex,
Sir2l1, Snord57, Cep170, Rasl10a, Abcf3, Gm10731, Srp14, Hal, E330033B04Rik, Zbtb2, Zw10, Arsa, Ptprcap, Psmb7, 3200001D21Rik, BC048609, Park7, Cdc34, Mafg, Emc3, Cdk19, Wtap, Mir1936, Adpgk, Rit1,
Nr3c1, Nhej1, Ccdc121rt3, Nudt13, Tmem41a, Pgghg, Ltb4r2, Bcl7c, Acot13, Qtman, Zfp943, Rpl22, Zfp24, Epb41l5, Slc25a40, Zfp696, Mir466g, Gm20753, Hdac2, Eef1e1, Foxred1, Snord82, Adnp, Ddit4, Gfm1,
Ten1, Tex261, Hamp2, Prkdc, Angptl7, Rin1, Pofut2, Gtpbp3, Gramd1a, Mir30a, Pask, Vat1, Kif4, Kiss1r, Irf2, Arhgap4, Mir669m-2, Gypa, Mir9-2, Smim8, Lasp1, Snord85, Pip5k1c, Defb7, Ppp1r2-ps3,
Abhd16b, Zmynd10, Gm8615, Slfn2, Slc25a32, Myo18a, Yipf3, Gys1, Gm14405, Snord68, Wdr45b, Pex39, 4632427E13Rik, Zfp954, Gnpnat1, Orai3, Uqcr11, Ltc4s, Tssk4, Pheta2, Trim7, Copg2, Psme1, Map2k2, Rwdd3,
Col10a1, Slc25a2, B430319G15Rik, Niban3, Mir3572, Csf2ra, Pdap1, D030056L22Rik, Nfyb, Gnat2, Wwp2, Atxn3, Ythdc1, Rabggtb, Nfya, Casp7, Gm16675, Ggcx, Mppe1, Slx1b, Rsrp1, Snx8, Hnrnpul1, Gal3st2b, Klc4,
Mir30d, Zfp799, Hsd11b2, Ints12, Prr3, Lenep, Mir503, Zfp810, Smc2, Atf1, Lysmd3, Ralgapb, Lrp10, Haus4, Snx6, Nudt19, Usp14, Ngdn, Tbl2, Nrbp2, Vamp2, Zbtb1, Rbm38, Hmox2, Ttc33,
Cyb5b, Fcsk, Mirlet7f-2, Ate1, Stmn1, Kcnk7, Rplp2, Rplp0, Tonsl, 2610524H06Rik, Pigbos1, Siah1b, Mir1931, Zbed4, 4930481A15Rik, Cnot10, Hdhd2, Slc26a10, Klhl28, Zbtb8os, Ppme1, BC051226, Pomgnt1, Stmn1-rs1, Cmpk1,
Kdm8, Arhgap21, Msh3, Prr18, Pitpnm1, Parp3, Reep3, Pde6g, Zc3h3, Hes6, Tbl1x, Wdr4, Dscc1, Bnip3l, Snora62, Gm14023, Tarbp1, Ik, Gm6654, 3110070M22Rik, Hycc2, Crtc2, Ndufb11, Snora5c, Ttc7b,
Elf1, Pick1, Pabpc1, Setd2, Hexim1, Jmy, Ovca2, Selplg, Slfn10, Rpl10, Socs5, Zfp738, Snora23, Exoc4, Slc25a44, Ndufa10, Pla2g6, Tpcn1, Ddost, Arhgdig, Mitd1, Reep4, Mta1, Irs3, Entrep3,
Mir3061, Maf1, Adrm1, Ifi35, Eef1akmt1, Fam120c, Pak2, Commd4, Snora43, Rpl36, Prkcd, Vapb, Slc25a37, Scaf11, Slc12a6, Ppp1r27, Acp4, Faf2, Btaf1, Dnal4, Trex1, Rlf, Atrn, Gss, Rpl35,
Oxld1, Exoc3, Zscan2, Cyrib, Gm12359, 4921524J17Rik, Flot1, Dnajb5, Mustn1, Prkd2, Psmd9, Brwd1, Glce, Actl7b, Mir671, Dus1l, Tbk1, Kpna2, Mir3068, Zfp639, Tmem167b, Armc10, Atf7, Nsmce1, Yipf1,
Rbm8a, Gar1, Mir5114, R3hdm2, Mdn1, Marchf5, Fermt3, Agl, Mir467b, Birc5, Psmc6, Anapc2, Wdr3, Micos10, Nxt1, Ahi1, Pfkfb4, Eme1, Arhgef1, Igip, Btf3, Cuedc2, Lyrm1, Psmc1, Mir425,
Med4, G6B, 1810044D09Rik, Atp6v0c-ps2, Pgap3, Fdxacb1, Agpat1, Tsr1, Rag2, Ggnbp2, Nr2c1, Gfm2, Dnd1, Ccdc191, Ccar2, Zfp661, Mccc1os, Rpl12, Tex21, Gpt, Cyp26c1, Abcb8, Pcyox1l, 2210408I21Rik, Zyx,
Unkl, Naa30, Ntaq1, Mir3074-2, Tbx6, Mirlet7g, 1700034H15Rik, Hba-a1, Psmd1, Lypla2, Nfix, Asnsd1, Mir365-1, Rpl26, Adar, Atp5f1e, Socs1, Tm6sf2, Pstk, Chek2, Mir302d, Tfb1m, Hdac10, Mir669p-1, Ube2d2b,
Kpnb1, Ctnnal1, Vwa5a, Meaf6, Csnk1g1, Arhgef12, Foxp1, Arhgef11, AI987944, Sec13, Tm2d2, Zfp868, Pofut1, Armc5, Iqcc, Cstf1, Wfikkn1, Bfar, H2-T22, Trappc6a, Zfp36l2, Zfp526, Cdc23, Polr2k, Dctn4,
Stx17, Arl8a, Hycc1, Arl6ip1, Pclaf, St8sia4, Lmf2, Cdc26, Tmem185b, Ing1, Taf5, Rell2, Acadvl, Ptpru, Pgap2, Cmtm7, Tango2, Gm10941, Klf1, Trappc11, Mir30e, Chka, Ppp1r2, Cuedc1, Slc15a4,
Ids, Mien1, Twf2, Hscb, Snora41, Tnfsf9, Trpt1, Ecm2, Zfp629, Aen, Xrcc3, Tmem238, Rinl, Fdx2, Dstyk, Sart3, Tmem183a, Yae1d1, Irgq, Herpud1, Dynlt2a2, Slc25a12, Coq10b, Armc9, Eid2b,
Nectin2, Traf4, Slc25a47, Fam120a, Dmac1, Fbxo42, Mirlet7b, Psmd5, Ptpn7, 2500004C02Rik, Bex3, Ppox, Foxd2os, Atp23, H13, Mon1a, Nudt22, Mcm5, Rbm7, Mir669a-4, Cd2bp2, Rabggta, Accs, Pawr, Zxdc,
Snora7a, 5430427M07Rik, Hnrnpd, Prrc1, Gart, Btbd7, Zfp598, Akr1b10, Anapc1, Snx27, Psph, Plekhf2, Irs2, Dynlt4, Phykpl, Spib, Atg4a, Slc7a6os, Zfp984, Zbtb4, Klhl35, Mir7-1, Gm9776, Ormdl2, Pou5f2,
Alkbh3os1, Dusp28, Vdac2, Reep5, C130060C02Rik, Txk, Ide, Zfp607a, Sap30l, Msl1, Orai1, Nlgn2, Obi1, Egfl8, Sipa1l3, Popdc2, Cd27, Sphk2, Bcl7b, Nudcd2, Snora31, Rabep2, Acap3, Eml2, Eefsec,
Snora24, Mir669m-1, Ppp3cb, Eno1, Ube2o, Rpl29, Il10rb, Dmxl1, Lats1, Fignl1, Rpl32, Nfs1, Msmo1, Fchsd2, Lsm14a, Scarb1, Anks3, 4933422A05Rik, Stambp, Gstp2, Zcchc10, Bscl2, Cyp27b1, Aff1, Drosha,
Gm9961, Commd7, Emc9, Smim33, Mir3074-1, Spata33, Ap2b1, Atp5mc2, Utp11, Mtrr, Prr7, Klc1, Secisbp2, Ythdc2, Yipf5, Drc10, Cdk2ap2, Hdac3, Acad11, Zbtb12, Spg7, A430090L17Rik, 1810030O07Rik, Fuom, Gm1943,
Rpl23, Ap3s1, A930019D19Rik, Cyb561d2, Eola1, Ppm1m, Dalrd3, Bckdk, Ppm1a, Mgat2, Angptl8, Itprip, Nmrk1, Lmln, Btbd9, Mark4, Setd6, Sec61g, AI848285, Gfer, Sec24c, Reep2, Rsph9, Zfp777, Tspan31,
Pnrc2, Klhl26, Txnrd2, Nhp2, Bud13, Srd5a3, E230016M11Rik, Champ1, Gm16617, Osbpl7, Zfp746, Msantd4, Agtpbp1, AI506816, Vav1, Psma1, Pibf1, Cables2, Pgam2, Commd5, Kyat1, Gas2, Zdhhc4, Gm12070, Mt2,
St3gal5, Bltp3a, Mir16-2, Ascc1, Tedc2, Nlrp6, Grcc10, Usp19, Trmo, Pex2, Ipo5, Olfml3, Tex264, Gm13375, Abca3, B4galt2, Gpr146, Haus1, Snord52, Syne3, Lcorl, Itgb1bp1, Ipmk, Mis18bp1, Sirt5,
Csnk1a1, Rbm10, Gm19434, Xrcc2, Zbtb9, Dus2, Mylk3, Mir704, Hspa2, Lpar6, 1600012H06Rik, Cfdp1, Dus3l, Slc3a1, Anp32b, Rabepk, Dnajc4, Vamp3, Rab11fip4os1, Pdpk1, Tmem269, Pan2, Erln, Fam151b, Cyren,
Tfb2m, Or5p58, Atg13, Parg, Hacd1, Psmb3, Gimap9, Nudcd3, Psmd6, Ppil4, Pomp, Or10z1, Nmnat3, Elmo3, Sltm, Nop2, Ifi30, Ganab, Pgbd1, Cops6, Aspn, Gm6194, Rfxank, Exoc3l, Ttc16,
Tas1r2, Neu1, Psors1c2, Abcg4, Pcnx4, Mir25, Aldh7a1, Tspan14, Tmem253, Vps53, Sord, C920021L13Rik, Fyb1, Tubgcp2, Mir451a, Snhg1, Chml, Slc25a39, Plxna1, Tcap, Arl16, Snora75, Dmpk, Sgf29, Zfp652,
Snx3, Syne4, AK010878, Acaca, Prcc, Ube2i, Hip1r, Nrde2, Armcx5, Cep83os, Slc26a11, Snord12, Lmna, Garin5a, Rab11b, Abcb10, Zfp952, Tomm5, Chuk, Rusc1, Adck5, Gng10, Zfp622, Nr1d1, Mirlet7d,
Mcm8, Prmt7, Ube2t, Ppp1ca, Bacc1, Atf6b, Mcl1, Ipo4, 4930444P10Rik, Prmt2ip, Agpat5, Ano8, Cib1, Cdca3, Mir3062, Hp1bp3, Ppil6, Mta3, Fam229b, Coprs, Ocm, Keap1, Nudt16, Gm8579, Camk2g,
Rbm15, Eml3, Ntmt1, Tsr3, Gm5617, Sh2b3, Nek11, Scaper, Gm16907, Igsf3, Sla2, Gdpd3, Ppil1, Amdhd2, Mir186, Mir669a-6, Mapk1ip1, Atf5, Ascc2, Ldlrad1, Borcs6, Clptm1l, Hdac1, Mtch1, Psap, Arhgap35,
Scarf1, Airim, Septin10, Cplane1, Enoph1, Ppp1r18, Drc4, Slc5a6, Nscme3l, Acad8, Crtc1, Gen1, Rpl17, Fam117b, Rraga, Strn, Maff, 4930529C04Rik, Cdk12, Mirlet7f-1, Med1, Smg6, Elovl1, 9530082P21Rik, Iqcg,
Sod1, Zwint, Ttc38, C87436, Snord104, Rpl31, Ptpa, Zfp658, Tbxa2r, Fkbpl, Dis3l, Slc35a3, Ttc21a, Use1, Cfap410, Gngt2, Btrc, Mars1, D430020J02Rik, Gm12250, Fnbp4, Gns, Mcmbp, Phpt1, Nek3,
Rbm48, Psmf1, Abhd17b, Sh2b1, Gm16523, Nudcd1, Rpl18, Higd1b, Ptprv, Nek9, Mmp23, Ap3s2, Maea, Gamt, Ccdc186, Mcat, Vrk2, Timm50, Csnk1g2, Eogt, Vcf1, 1700001G11Rik, Rpl10a, Mllt6, Cbfa2t2,
Dxo, Rpl14, Shprh, Nup160, Atf4, Med6, Mef2b, AU040320, Tubgcp5, A530013C23Rik, Hddc3, Gfpt1, Zfp719, Apoo-ps, Smyd3, Atg9a, Tent5c, Slc26a6, Parp9, Nudt18, 9430083A17Rik, Hmces, Mir15b, Irgm2, Letmd1,
5830454E08Rik, Ndufaf6, Cops7a, Mrpl24, Sec61b, Rps15a-ps6, Ndufaf5, Foxred2, Tnks2, Klhl12, Emc6, Mmp21, Fcer1g, Vars1, Acox3, Atp5mf, Wdsub1, Cdca4, Mir3063, Ndufa12, Gzmm, Gmeb2, Ubiad1, Cldn10, Nfkbie,
Rbm42, Atl3, Qdpr, Hdac4, Zfp672, Ttc5, 9530068E07Rik, Tas1r1, Nubp2, Mon1b, Ammecr1l, Pard6a, Sfxn1, Ttc27, Zfp949, Mrpl53, Guca1b, Hapstr1, Neu3, Gchfr, Anp32e, Tsacc, Rpl28, Spaca4, Fam229a,
BC029722, Cipc, Bub1b, Mbd4, H2ac21, Tomm7, Zfp606, Zdhhc6, Plekhm1, Ufc1, Baz1b, Tefm, Xrcc1, Rsad1, Grin3b, Zfp866, Smc5, Ugcg, Emc8, Gda, Slc25a16, Wrnip1, Kbtbd6, Elovl5, Lzts2, Slc16a1,
Gls, Kri1, Macroh2a3, Smc6, Mcm10, Kpna3, Dhps, Syngr1, Chd4, Usp6nl, Zbtb22, Slc25a30, Gpn2, Psma5, Cntrob, 1700120C14Rik, Xrcc6, Plekhm2, St6galnac6, Cdca5, Rprd1b, Frs3, Ache, Serpinb9e, Mgat4b,
Atl2, Slc50a1, Mir532, Fnip2, C030037D09Rik, 4930471M09Rik, Fasn, Slc25a28, Sapcd1, Orai2, Mlx, 5730416F02Rik, Mir301b, Rnasek, Abhd11os, Ftl1, Mrm2, Hnrnpk, BC024978, Ap3b1, Usp20, Arfgap3, Slc25a15, Dhx58, Arl8b,
Afg3l2, Ap1ar, Serpinb9g, Pds5a, Saxo2, Ermard, Rtcb, Elp6, Cyth3, Ifngr1, Rsrc2, Uqcr10, Yy1, Usf2, Tesmin, Mir135a-1, Cnpy3, Slc25a42, Ftsj3, Fam222a, Mir3058, Lsmem1, Acad12, Scyl3, Txlna,
Gm13710, Setd5, Uckl1os, Smim15, Med8, Pias4, Magee1, Entpd5, Ttc14, Mtr, Iqch, Szrd1, Rmnd1, Mcm7, 1700084E18Rik, Mir877, Mtx1, Ears2, Gm16796, Arl9, Ttf2, Foxh1, Mapkapk3, Mdc1, Ccdc116,
Vasp, Zranb2, 9130401M01Rik, Zfp870, Ywhaz, Rapgefl1, Preb, Gmip, Rab33b, Saal1, Tgif2, Ube2v1, Taf6l, Gp9, Chpf, Gp5, Mir302b, Slc25a35, Dll3, Nat8, Zfp712, Mllt1, Zfp747l1, Mark2, Zranb3,
Snx9, Elmo2, Mir669p-2, Zfp865, Znf41-ps, Gpi1, Rab3gap2, Gstcd, Acsl1, Gas5, Acadsb, Zfp593, Mier1, Zfp961, Glud1, Eef1a1, Mir3094, Mir669h, Higd1a, Tbce, Hint2, Cdc37, Zdhhc8, Mir362, Kdm6b,
Pvt1, Ppdpf, Heatr5b, Zbtb6, Mir1839, Gm16845, Get1, Wdr20, Ankrd13d, Mss51, Iscu, Gdpgp1, Elof1, Hsd3b7, Snora44, BC021614, 3110021A11Rik, Mir3103, Rpl24, Slc16a3, Snord7, Snord11, Abcd4, Slc4a2, Cep295,
Nek6, Cracd, Igfals, Smg8, Spag8, Jpt1, Rnaseh2b, Adamtsl4, Prrc2b, Vcpip1, Trmt6, Prnp, Chchd10, Gars1, Trappc10, Tpcn2, Ptpn2, E2f2, Strada, Rpl13, Ndufb10, Osgep, Brms1, Brms1l, Elf2, Commd2,
Gpr52, Zrsr2-ps1, Ubqln2, Kctd4, Zfp971, Sipa1, Rabep1, Abcb6, Skp1, Atf6, Zxdb, Tssk6, C4b, Or5k16, Slc5a3, Phf14, Htatip2, Ddx19b, Ppp4r1l-ps, H2al3, Snora64, Hcfc1r1, Klhl42, Rps27rt, Efr3a,
Atg2a, Mc1r, D130043K22Rik, Aff4, Jarid2, Axin1, Pkp2, Zfp566, R3hcc1l, Hacd2, Rpl27, Bdp1, Cs, Mapkap1, Acaa2, Rufy3, Cyb5a, Ints5, Hint1, Cdc16, Snora74a, Gm2061, Clec4e, Ythdf2, Abcc4,
Mir3109, Slc25a19, Tut1, Abcd1, Snord66, Spata24, Yipf4, 1110006O24Rik, Pcf11, Neil1, Ankle1, Mtf1, Pcif1, Psme2, Mylpf, 4930579G18Rik, Snhg5, Atg2b, Mir1951, Slbp, Rilp, Isyna1, Gucd1, Ninj1, Uxs1,
Gba1, Gtf2a1, Commd6, Anapc5, Donson, Plekhj1, Decr2, Psmd8, Slc66a3, Ankle2, Mydgf, Mapkapk5, Sapcd2, Hdac7, L3mbtl2, Pcgf6, Snora28, Bcl10, Dync2h1, Manba, Ppt2, Ca1, Ube3b, Gm16861, Acp2,
Snora15, Pan3, Haus7, Slc25a17, H2bc21, Hk2, Copb1, Armc1, Actl6a, Kntc1, Copz1, Adam1b, Usp21, Cdca8, Adprh, 2310015A10Rik, Parp1, Igflr1, 1810010H24Rik, Mir709, Mepce, Sebox, Psmd4, Arhgef39, Upk1a,
Atg16l1, Sc5d, Zfp790, Purg, BC049635, Gm14057, 1500011B03Rik, Sdhaf4, Oser1, Blvra, Adgrl1, Iars1, Ctse, Fkbp1b, Zfp708, Ino80b, Cdk13, Mir21a, Sdhaf3, Sdf2l1, Fam89b, B3gat3, Gna13, Msh6, Psmc5,
Entpd7, Yod1, Sass6, Septin11, Mtmr14, Smyd5, Cstf2, Nop56, Hsd17b8, Pdcd2l, Mtor, Mki67, Zfp689, Sfxn4, Cic, Sh3bgrl3, Mzt2, Mir669i, Nemf, Gng14, Ggn, LOC100504703, Pspn, Clasp1, Tfam,
Cnpy4, Dhfr, Psmb4, Zdhhc7, Bet1, Gm15471, Vrk1, Endov, Galr2, Crtap, BC022687, 1700096K18Rik, Zfp788, Tfpi, Arhgap45, Wbp1, Ube2n, Ypel3, Pak6, Btbd8, Galk2, Psma7, Dhx8, Or5k17, Mir1942
